Phenotype: depressed nasal bridge
Species: Mus musculus
Database: Mouse Genome Informatics, Mammalian Phenotype annotations of single-gene genotypes
Description: posterior positioning of the saddle-shaped area that includes the nasal root and the lateral aspects of the nose in relation to the overall facial profile for age; normally, it lies between the glabella and the inferior boundary of the nasal bone, and extends laterally to the inner canthi
Identifier: MP:0030034
Synonyms: depressed bridge of nose; depressed nasal root; flat bridge of nose; flat nasal bridge; flat nasal root; flattened nasal bridge
Parent terms: is a abnormal nasal bridge morphology

Genes whose perturbation gives this phenotype (3):
- Ptpn11 (protein tyrosine phosphatase, non-receptor type 11): Ptpn11<tm4.2Bgn>/Ptpn11<+> PMID:21339643
- Alx1 (ALX homeobox 1): Alx1<em1Jian>/Alx1<em1Jian> PMID:35127681
- Hras (Hras proto-oncogene, GTPase): Hras<tm2Xbr>/Hras<tm2Xbr> PMID:18483625
